Organism: Homo sapiens
Source: Harmonizome dataset WikiPathways Pathways 2024
Set type: pathway
Association: protein-pathway associations from curated pathways
Measurement: association by literature curation

Genes (17):
- IRS2 (insulin receptor substrate 2)
- SOCS2 (suppressor of cytokine signaling 2)
- IRS4 (insulin receptor substrate 4)
- INS (insulin)
- PIK3CG (phosphatidylinositol-4,5-bisphosphate 3-kinase catalytic subunit gamma)
- JAK2 (Janus kinase 2)
- PDPK1 (3-phosphoinositide dependent protein kinase 1)
- LEP (leptin)
- DGKZ (diacylglycerol kinase zeta)
- LEPR (leptin receptor)
- SOCS1 (suppressor of cytokine signaling 1)
- PIK3R3 (phosphoinositide-3-kinase regulatory subunit 3)
- IRS1 (insulin receptor substrate 1)
- STAT3 (signal transducer and activator of transcription 3)
- INSR (insulin receptor)
- SOCS3 (suppressor of cytokine signaling 3)
- AKT1 (AKT serine/threonine kinase 1)

Set: Leptin insulin signaling overlap
Link: https://www.wikipathways.org/pathways/WP3935.html
